Organism: Homo sapiens
Source: KEA3, STRING.bind library
Content: physical partners from STRING

Interacting proteins (46):
- ANOS1 (anosmin 1)
- BCAR1 (BCAR1 scaffold protein, Cas family member)
- CAV1 (caveolin 1)
- CBL (Cbl proto-oncogene)
- CBLB (Cbl proto-oncogene B)
- CBLC (Cbl proto-oncogene C)
- CSF1 (colony stimulating factor 1)
- ENTHD1 (ENTH domain containing 1)
- EPN1 (epsin 1)
- EPN2 (epsin 2)
- EPN3 (epsin 3)
- FLRT3 (fibronectin leucine rich transmembrane protein 3)
- GRAP (GRB2 related adaptor protein)
- GRAP2 (GRB2 related adaptor protein 2)
- GRAPL (GRB2 related adaptor protein like)
- GRB2 (growth factor receptor bound protein 2)
- IL34 (interleukin 34)
- INPP5D (inositol polyphosphate-5-phosphatase D)
- INPPL1 (inositol polyphosphate phosphatase like 1)
- ITGAV (integrin subunit alpha V)
- ITGB3 (integrin subunit beta 3)
- KL (klotho)
- KLB (klotho beta)
- LCT (lactase)
- LCTL (lactase like)
- LRRK1 (leucine rich repeat kinase 1)
- LRRK2 (leucine rich repeat kinase 2)
- NCK1 (NCK adaptor protein 1)
- NCK2 (NCK adaptor protein 2)
- NRP1 (neuropilin 1)
- PDGFA (platelet derived growth factor subunit A)
- PDGFB (platelet derived growth factor subunit B)
- PLCG1 (phospholipase C gamma 1)
- PLCG2 (phospholipase C gamma 2)
- PTPRQ (protein tyrosine phosphatase receptor type Q)
- RPS27A (ribosomal protein S27a)
- SCARB1 (scavenger receptor class B member 1)
- SDC1 (syndecan 1)
- SHC1 (SHC adaptor protein 1)
- SHC2 (SHC adaptor protein 2)
- SHC3 (SHC adaptor protein 3)
- SHC4 (SHC adaptor protein 4)
- SOCS1 (suppressor of cytokine signaling 1)
- THOC5 (THO complex subunit 5)
- VEGFA (vascular endothelial growth factor A)
- VEGFC (vascular endothelial growth factor C)

Kinase: CSF1R (colony stimulating factor 1 receptor)
